Organism: Homo sapiens
Source: Enrichr library PheWeb 2019
Set type: genes mapped to variants associated with a trait
Resource: http://pheweb.sph.umich.edu/

Genes (29):
- SORBS1 (sorbin and SH3 domain containing 1)
- SMOX (spermine oxidase)
- DLG3 (discs large MAGUK scaffold protein 3)
- C3 (complement C3)
- PKNOX2 (PBX/knotted 1 homeobox 2)
- RAB41 (RAB41, member RAS oncogene family)
- GPD2 (glycerol-3-phosphate dehydrogenase 2)
- NRXN1 (neurexin 1)
- KIF4A (kinesin family member 4A)
- GRHL1 (grainyhead like transcription factor 1)
- FGFR2 (fibroblast growth factor receptor 2)
- TERT (telomerase reverse transcriptase)
- SGO1 (shugoshin 1)
- TOX3 (TOX high mobility group box family member 3)
- SOSTDC1 (sclerostin domain containing 1)
- RAD51B (RAD51 paralog B)
- NAT2 (N-acetyltransferase 2)
- GRM7 (glutamate metabotropic receptor 7)
- GDPD2 (glycerophosphodiester phosphodiesterase domain containing 2)
- DMD (dystrophin)
- GSK3B (glycogen synthase kinase 3 beta)
- HSD17B2 (hydroxysteroid 17-beta dehydrogenase 2)
- ARR3 (arrestin 3)
- P2RY4 (pyrimidinergic receptor P2Y4)
- CCDC60 (coiled-coil domain containing 60)
- PIK3C3 (phosphatidylinositol 3-kinase catalytic subunit type 3)
- MYEOV (myeloma overexpressed)
- ADRA1B (adrenoceptor alpha 1B)
- CCND1 (cyclin D1)

Gene list: Malignant neoplasm of female breast
